Organism: Mus musculus
Source: Alliance of Genome Resources disease annotations
Evidence codes: IEA electronic annotation

Associated genes (69):
- Ace (angiotensin I converting enzyme): marker via orthology, IEA based on ACE (Hsa)
- Anxa1 (annexin A1): implicated via orthology, IEA based on Anxa1 (Rno)
- Aoc3 (amine oxidase, copper containing 3): implicated via orthology, IEA based on Aoc3 (Rno)
- Aqp1 (aquaporin 1): marker via orthology, IEA based on Aqp1 (Rno)
- Aqp4 (aquaporin 4): marker via orthology, IEA based on Aqp4 (Rno)
- Arg1 (arginase, liver): marker via orthology, IEA based on Arg1 (Rno)
- Ass1 (argininosuccinate synthetase 1): marker via orthology, IEA based on Ass1 (Rno)
- Ccl12 (C-C motif chemokine ligand 12): marker via orthology, IEA based on CCL2 (Hsa)
- Ccl2 (C-C motif chemokine ligand 2): marker via orthology, IEA based on CCL2 (Hsa), Ccl2 (Rno)
- Ccl5 (C-C motif chemokine ligand 5): marker via orthology, IEA based on Ccl5 (Rno)
- Ccr5 (C-C motif chemokine receptor 5): marker via orthology, IEA based on Ccr5 (Rno)
- Cd163 (CD163 antigen): marker via orthology, IEA based on Cd163 (Rno)
- Crp (C-reactive protein, pentraxin-related): marker via orthology, IEA based on CRP (Hsa), Crp (Rno); IEA based on CRP (Hsa)
- Cx3cl1 (C-X3-C motif chemokine ligand 1): marker via orthology, IEA based on Cx3cl1 (Rno)
- Cx3cr1 (C-X3-C motif chemokine receptor 1): marker via orthology, IEA based on Cx3cr1 (Rno)
- Cxcl10 (C-X-C motif chemokine ligand 10): marker via orthology, IEA based on Cxcl10 (Rno)
- Fas (Fas cell surface death receptor): marker via orthology, IEA based on FAS (Hsa)
- Gc (vitamin D binding protein): implicated via orthology, IEA based on GC (Hsa)
- H2-Aa (histocompatibility 2, class II antigen A, alpha): implicated via orthology, IEA based on HLA-DQA1 (Hsa), RT1-Ba (Rno)
- H2-Ab1 (histocompatibility 2, class II antigen A, beta 1): implicated via orthology, IEA based on HLA-DQB1 (Hsa), RT1-Bb (Rno)
- H2-D1 (histocompatibility 2, D region locus 1): implicated via orthology, IEA based on HLA-A (Hsa); IEA based on HLA-B (Hsa)
- H2-Eb1 (histocompatibility 2, class II antigen E beta): implicated via orthology, IEA based on HLA-DRB1 (Hsa)
- H2-Eb2 (histocompatibility 2, class II antigen E beta2): implicated via orthology, IEA based on HLA-DRB1 (Hsa)
- H2-K1 (histocompatibility 2, K1, K region): implicated via orthology, IEA based on HLA-A (Hsa); IEA based on HLA-B (Hsa)
- H2-L (histocompatibility 2, D region locus L): implicated via orthology, IEA based on HLA-B (Hsa); IEA based on HLA-A (Hsa)
- H2-M10.1 (histocompatibility 2, M region locus 10.1): implicated via orthology, IEA based on HLA-B (Hsa)
- H2-M10.2 (histocompatibility 2, M region locus 10.2): implicated via orthology, IEA based on HLA-B (Hsa)
- H2-M10.4 (histocompatibility 2, M region locus 10.4): implicated via orthology, IEA based on HLA-B (Hsa)
- H2-M2 (histocompatibility 2, M region locus 2): implicated via orthology, IEA based on HLA-B (Hsa)
- H2-M3 (histocompatibility 2, M region locus 3): implicated via orthology, IEA based on HLA-B (Hsa)
- H2-Q1 (histocompatibility 2, Q region locus 1): implicated via orthology, IEA based on HLA-A (Hsa); IEA based on HLA-B (Hsa)
- H2-Q10 (histocompatibility 2, Q region locus 10): implicated via orthology, IEA based on HLA-A (Hsa); IEA based on HLA-B (Hsa)
- H2-Q2 (histocompatibility 2, Q region locus 2): implicated via orthology, IEA based on HLA-B (Hsa); IEA based on HLA-A (Hsa)
- H2-Q4 (histocompatibility 2, Q region locus 4): implicated via orthology, IEA based on HLA-B (Hsa); IEA based on HLA-A (Hsa)
- H2-Q6 (histocompatibility 2, Q region locus 6): implicated via orthology, IEA based on HLA-B (Hsa); IEA based on HLA-A (Hsa)
- H2-Q7 (histocompatibility 2, Q region locus 7): implicated via orthology, IEA based on HLA-A (Hsa); IEA based on HLA-B (Hsa)
- H2-Q8 (histocompatibility 2, Q region locus 8): implicated via orthology, IEA based on HLA-B (Hsa); IEA based on HLA-A (Hsa)
- H2-T23 (histocompatibility 2, T region locus 23): implicated via orthology, IEA based on HLA-B (Hsa); IEA based on HLA-A (Hsa)
- Hspa1l (heat shock protein 1-like): implicated via orthology, IEA based on HSPA1L (Hsa)
- Icam1 (intercellular adhesion molecule 1): marker via orthology, IEA based on ICAM1 (Hsa) | implicated via orthology, IEA based on Icam1 (Rno)
- Icos (inducible T cell co-stimulator): marker via orthology, IEA based on Icos (Rno)
- Ifng (interferon gamma): marker via orthology, IEA based on IFNG (Hsa)
- Ifngr1 (interferon gamma receptor 1): marker via orthology, IEA based on IFNGR1 (Hsa)
- Il10 (interleukin 10): marker via orthology, IEA based on IL10 (Hsa)
- Il13 (interleukin 13): implicated via orthology, IEA based on IL13 (Hsa)
- Il17a (interleukin 17A): marker via orthology, IEA based on IL17A (Hsa) | implicated via orthology, IEA based on Il17a (Rno)
- Il18 (interleukin 18): marker via orthology, IEA based on Il18 (Rno)
- Il1a (interleukin 1 alpha): marker via orthology, IEA based on Il1a (Rno)
- Il1b (interleukin 1 beta): marker via orthology, IEA based on Il1b (Rno) | implicated via orthology, IEA based on IL1B (Hsa)
- Il1rn (interleukin 1 receptor antagonist): marker via orthology, IEA based on IL1RN (Hsa)
- Il2 (interleukin 2): marker via orthology, IEA based on IL2 (Hsa)
- Il23r (interleukin 23 receptor): implicated via orthology, IEA based on IL23R (Hsa)
- Il6 (interleukin 6): marker via orthology, IEA based on IL6 (Hsa), Il6 (Rno) | implicated via orthology, IEA based on IL6 (Hsa)
- Il6ra (interleukin 6 receptor, alpha): marker via orthology, IEA based on IL6R (Hsa)
- Kcnj10 (potassium inwardly-rectifying channel, subfamily J, member 10): marker via orthology, IEA based on Kcnj10 (Rno)
- Lcn2 (lipocalin 2): marker via orthology, IEA based on Lcn2 (Rno)
- Muc1 (mucin 1, transmembrane): marker via orthology, IEA based on MUC1 (Hsa)
- Nr3c1 (nuclear receptor subfamily 3, group C, member 1): marker via orthology, IEA based on Nr3c1 (Rno)
- Rela (Rela proto-oncogene, NFKB subunit): marker via orthology, IEA based on Rela (Rno)
- Serpina3n (serine (or cysteine) peptidase inhibitor, clade A, member 3N): marker via orthology, IEA based on Serpina3n (Rno)
- Serpinf1 (serine (or cysteine) peptidase inhibitor, clade F, member 1): marker via orthology, IEA based on SERPINF1 (Hsa)
- Sncb (synuclein, beta): implicated via orthology, IEA based on Sncb (Rno)
- Tbx21 (T-box 21): marker via orthology, IEA based on Tbx21 (Rno)
- Tgfb1 (transforming growth factor, beta 1): implicated via orthology, IEA based on TGFB1 (Hsa)
- Tjp1 (tight junction protein 1): marker via orthology, IEA based on Tjp1 (Rno)
- Tlr4 (toll-like receptor 4): marker via orthology, IEA based on Tlr4 (Rno)
- Tnf (tumor necrosis factor): implicated via orthology, IEA based on TNF (Hsa) | marker via orthology, IEA based on TNF (Hsa); IEA based on TNF (Hsa), Tnf (Rno)
- Tnfrsf1a (tumor necrosis factor receptor superfamily, member 1a): marker via orthology, IEA based on TNFRSF1A (Hsa) | implicated via orthology, IEA based on TNFRSF1A (Hsa), Tnfrsf1a (Rno)
- Vip (vasoactive intestinal polypeptide): implicated via orthology, IEA based on Vip (Rno)

Further genes annotated to more specific terms (62):
- Abcb1a (ATP-binding cassette, sub-family B member 1A)
- Abcb1b (ATP-binding cassette, sub-family B member 1B)
- Adipoq (adiponectin, C1Q and collagen domain containing)
- Akr1b1 (aldo-keto reductase family 1 member B)
- C2 (complement C2)
- C3 (complement component 3)
- Cat (catalase)
- Ccl3 (C-C motif chemokine ligand 3)
- Ccr2 (C-C motif chemokine receptor 2)
- Cd40lg (CD40 ligand)
- Cd59a (CD59a antigen)
- Cd59b (CD59b antigen)
- Cfb (complement factor B)
- Cfh (complement component factor h)
- Cfhr4 (complement factor H-related 4)
- Col2a1 (collagen, type II, alpha 1)
- Cpb2 (carboxypeptidase B2)
- Ctla4 (cytotoxic T-lymphocyte-associated protein 4)
- Cyp1a1 (cytochrome P450, family 1, subfamily a, polypeptide 1)
- Dhcr7 (7-dehydrocholesterol reductase)
- Edn1 (endothelin 1)
- F5 (coagulation factor V)
- Fcgr4 (Fc receptor, IgG, low affinity IV)
- Fut2 (fucosyltransferase 2)
- Fut2b (fucosyltransferase 2B)
- H2-DMa (histocompatibility 2, class II, locus DMa)
- H2-DMb1 (histocompatibility 2, class II, locus Mb1)
- H2-DMb2 (histocompatibility 2, class II, locus Mb2)
- Hmox1 (heme oxygenase 1)
- Ikbkg (inhibitor of kappaB kinase gamma)
- Il21r (interleukin 21 receptor)
- Il4 (interleukin 4)
- Irf8 (interferon regulatory factor 8)
- Itga2 (integrin alpha 2)
- Itgam (integrin alpha M)
- Itgb2 (integrin beta 2)
- Itgb2l (integrin beta 2-like)
- Mbl2 (mannose-binding lectin (protein C) 2)
- Mir155 (microRNA 155)
- Mmp2 (matrix metallopeptidase 2)
- Mmp9 (matrix metallopeptidase 9)
- Nat1 (N-acetyl transferase 1)
- Nat2 (N-acetyltransferase 2 (arylamine N-acetyltransferase))
- Nat3 (N-acetyltransferase 3)
- Nod2 (nucleotide-binding oligomerization domain containing 2)
- Nos2 (nitric oxide synthase 2, inducible)
- Nos3 (nitric oxide synthase 3, endothelial cell)
- Pon1 (paraoxonase 1)
- Proz (protein Z, vitamin K-dependent plasma glycoprotein)
- Ptpn22 (protein tyrosine phosphatase, non-receptor type 22 (lymphoid))
- Serpine1 (serine (or cysteine) peptidase inhibitor, clade E, member 1)
- Slc11a1 (solute carrier family 11 (proton-coupled divalent metal ion transporters), member 1)
- Sod1 (superoxide dismutase 1, soluble)
- Stat3 (signal transducer and activator of transcription 3)
- Stat4 (signal transducer and activator of transcription 4)
- Thbd (thrombomodulin)
- Tlr2 (toll-like receptor 2)
- Tlr3 (toll-like receptor 3)
- Vdr (vitamin D (1,25-dihydroxyvitamin D3) receptor)
- Vegfa (vascular endothelial growth factor A)
- Vim (vimentin)
- Vwf (Von Willebrand factor)

Disease: uveitis
An uveal disease is characterized by inflammation of any of the layers of the uvea of the eye, which includes the iris, ciliary body, and choroid.
Identifier: DOID:13141
Synonyms: uveitides
Parent terms: is a uveal disease
Child terms with annotated genes: Blau syndrome (1); panuveitis (102); Vogt-Koyanagi-Harada disease (9); intermediate uveitis (3)
